Organism: Mus musculus
Source: MSigDB 2026.2.Mm, GO biological process

Members (48):
- Afdn (afadin, adherens junction formation factor)
- Atg16l1 (autophagy related 16 like 1)
- Atg7 (autophagy related 7)
- Auts2 (autism susceptibility candidate 2)
- Bcl11a (BCL11 transcription factor A)
- Bdnf (brain derived neurotrophic factor)
- Cacng7 (calcium channel, voltage-dependent, gamma subunit 7)
- Ccdc134 (coiled-coil domain containing 134)
- Cdkl3 (cyclin dependent kinase like 3)
- Cpne5 (copine V)
- Cpne6 (copine VI)
- Cpne9 (copine family member IX)
- Cxcr4 (C-X-C motif chemokine receptor 4)
- Cyfip1 (cytoplasmic FMR1 interacting protein 1)
- Cyfip2 (cytoplasmic FMR1 interacting protein 2)
- Dock4 (dedicator of cytokinesis 4)
- Itsn2 (intersectin 2)
- Llph (LLP homolog, long-term synaptic facilitation (Aplysia))
- Mecp2 (methyl CpG binding protein 2)
- Mul1 (mitochondrial ubiquitin ligase activator of NFKB 1)
- Nedd4l (neural precursor cell expressed, developmentally down-regulated gene 4-like)
- Ostn (osteocrin)
- Picalm (phosphatidylinositol binding clathrin assembly protein)
- Plaa (phospholipase A2, activating protein)
- Prkn (parkin RBR E3 ubiquitin protein ligase)
- Pten (phosphatase and tensin homolog)
- Rasal1 (RAS protein activator like 1 (GAP1 like))
- Reg1 (regenerating islet-derived 1)
- Rims1 (regulating synaptic membrane exocytosis 1)
- Rims2 (regulating synaptic membrane exocytosis 2)
- Rnf157 (ring finger protein 157)
- Rtn4 (reticulon 4)
- Sh3gl2 (SH3-domain GRB2-like 2)
- Sh3glb1 (SH3-domain GRB2-like B1 (endophilin))
- Slc23a2 (solute carrier family 23 (nucleobase transporters), member 2)
- Slc9a6 (solute carrier family 9 (sodium/hydrogen exchanger), member 6)
- Smurf1 (SMAD specific E3 ubiquitin protein ligase 1)
- Spag9 (sperm associated antigen 9)
- Stk11 (serine/threonine kinase 11)
- Syt1 (synaptotagmin I)
- Syt17 (synaptotagmin XVII)
- Syt2 (synaptotagmin II)
- Syt3 (synaptotagmin III)
- Syt4 (synaptotagmin IV)
- Tmem108 (transmembrane protein 108)
- Unc13a (unc-13 homolog A)
- Wasf1 (WASP family, member 1)
- Wnt5a (WNT family member 5A)

Gene list: GOBP_DENDRITE_EXTENSION
dendrite extension
Exact source: GO:0097484
